# tricellular tight junction (GO:0061689)

Organism: Homo sapiens
Source: miEAA, GO Annotations indirect mature

microRNAs (84):
hsa-let-7e-5p hsa-miR-550b-2-5p hsa-miR-6134 hsa-miR-6086 hsa-miR-4252 hsa-miR-4732-5p hsa-miR-873-5p hsa-miR-6516-5p hsa-miR-4307 hsa-miR-6849-3p hsa-miR-6746-5p hsa-miR-548e-3p hsa-miR-106a-5p hsa-miR-149-5p hsa-miR-4652-3p hsa-miR-548a-3p hsa-miR-5690 hsa-miR-548am-3p hsa-miR-210-3p hsa-miR-4726-3p hsa-miR-6832-5p hsa-miR-5186 hsa-miR-375-3p hsa-miR-6771-5p hsa-miR-548j-3p
hsa-miR-1277-5p hsa-miR-548ah-3p hsa-miR-6808-5p hsa-miR-6799-5p hsa-miR-548aj-3p hsa-miR-7977 hsa-miR-548az-3p hsa-miR-548an hsa-miR-4649-3p hsa-miR-1227-3p hsa-miR-621 hsa-miR-4743-3p hsa-miR-4478 hsa-miR-615-3p hsa-miR-34b-5p hsa-miR-7847-3p hsa-miR-1244 hsa-miR-20b-3p hsa-miR-4330 hsa-miR-1915-3p hsa-miR-6880-5p hsa-miR-449c-5p hsa-miR-455-3p hsa-miR-377-5p hsa-miR-548aq-3p
hsa-miR-3689d hsa-miR-17-5p hsa-miR-6840-3p hsa-miR-7160-5p hsa-miR-4293 hsa-miR-6499-3p hsa-miR-2682-5p hsa-miR-548ar-3p hsa-miR-5588-3p hsa-miR-6851-5p hsa-miR-545-5p hsa-miR-3662 hsa-miR-4537 hsa-miR-665 hsa-miR-940 hsa-miR-3674 hsa-miR-5011-5p hsa-miR-1304-3p hsa-miR-5692a hsa-miR-6893-5p hsa-miR-548f-3p hsa-miR-3121-3p hsa-miR-548ae-3p hsa-miR-483-5p hsa-miR-6764-5p
hsa-miR-548x-3p hsa-miR-2114-5p hsa-miR-1247-3p hsa-miR-1179 hsa-miR-335-5p hsa-miR-3929 hsa-miR-1303 hsa-miR-190a-3p hsa-miR-3714
